Transcription factor: NR2F2 (nuclear receptor subfamily 2 group F member 2)
Organism: Homo sapiens
Source: TFLink, small- and large-scale evidence (part 1 of 4)

Targets (13648):
PDSS1, FAM222A, ARHGEF6, BCL6, CENPI, KRIT1, CA12, SPRYD4, FKBP2, ASB4, ARHGAP21, FKRP, RSRC2, TET3, AIM2, DHX57, ARHGAP23, SUCLG2, ZNF594, YIPF6, TM9SF3, FPGS, SUPT4H1, OSBPL11, RAB8B,
PNP, TMOD1, CCDC126, KMT2B, PRKD2, YPEL5, PRRT4, SCNM1, NHERF2, CFAP206, GIN1, ZNF211, ALCAM, AMBRA1, PIGA, TNFRSF9, TELO2, TGFBR2, SLC6A1, TAOK3, GPANK1, PANK1, ZNF843, ALDOC, B3GALT4,
DCHS2, HARS1, TWSG1, TK2, PRKCH, DYNLT2B, BDNF, NOL4, OTUD3, NDUFA5, TRIAP1, TNFRSF21, SIGLEC7, PHTF1, SCOC, PABIR3, XRCC6, SASH1, CWF19L2, PLEKHA6, CDK5, SDK2, PCGF2, SLC5A5, NGLY1,
SEL1L, LANCL2, ABHD12B, PCGF6, DDX11, MGP, CKAP2L, KLK2, STRIP2, SERPINA5, BAMBI, CD52, GCDH, USP24, DCAF12, ERCC6, MAST3, MDC1, CACNA1S, GK5, PRADC1, TAMALIN, CASP3, GNAZ, SIX2,
GAP43, TSPAN5, LCOR, ARID2, SLC7A1, CHST9, ZNF783, FUT8, REST, TRIM7, PRSS57, DIRAS2, ASB16, TYK2, PIDD1, MKNK2, FAM174B, ACTL8, ACBD6, TPRG1, F2R, CCL27, STX16-NPEPL1, RPUSD2, PROM1,
PPM1A, C2orf42, PAFAH1B2, IBA57, PROC, LRRC45, EFCAB9, KLHL18, ERF, POLD4, SBF1, SH2D6, STARD10, NIP7, UBE3A, RFWD3, PON2, CLP1, ZIC1, HNRNPH3, RDH13, MIDEAS, ATG4B, MED22, STING1,
UCHL3, CFAP184, PNPLA4, HEPACAM2, SNRNP200, SHISA5, WTAP, TSSC4, RPN2, BHMT, SLC13A2, N4BP2, FEZ2, PTPN4, FOXA3, ART5, PIK3C3, MAMLD1, TFRC, GSK3B, KMT2A, ZBTB7A, ATP6AP1, ADAM29, ABHD4,
INO80, PDCD6IP, SLC25A18, ALOXE3, ZNF816, RAB6A, F11R, BAG2, CCDC14, PURB, PBX1, SH3YL1, MYL6B, SH3BGRL2, PRR7, LRRC32, GPATCH2L, NFATC2, TFAM, SOD2, NR5A2, DENND2A, SGSM2, RTL8C, SEMA4B,
NUP50, RPL23A, ABCB11, PITRM1, SLC38A10, SLC4A11, COL17A1, TSPAN3, SCNN1G, BIN3, LSR, SCTR, KCTD20, STK11IP, DESI2, ADGRF3, GPR137, USP22, SEC14L1, UBE2N, ZNF619, DCTPP1, KCNG4, KCTD18, LYPD5,
CCDC22, TMEM69, TP53BP1, XRCC1, DIRAS1, XTBD1, MTFR1, PTCD2, EDDM13, MVK, MOCS1, PLPP7, TAX1BP1, AK3, TMEM106B, SAFB, LRP5L, NIPSNAP3B, TTC27, LRRC41, PLXNA1, PRDX4, CRTC2, SP5, BRINP2,
NEURL1, SLC36A1, MAMDC4, TIGD6, DENND6A, ZBTB17, SLC44A4, EI24, GRK1, ZCCHC8, RNF150, RPL11, KLHL24, ADM, DOCK11, ARL5B, MRPL24, PARN, SLC26A2, ZNF280C, PNKD, NDUFB4, UGT2B15, RASGRP1, FUT5,
CSKMT, DIABLO, SCAMP5, PRAG1, SEM1, PVR, C1orf159, ZNF615, MED13L, SP100, DPF2, RPL34, MUCL3, SPATA31G1, HEXD, S100A7P3, XPR1, NEK7, SPR, ANKRD18B, HAPLN1, MAK16, ZNF775, FAAP24, NKX6-3,
GMFB, SALL4, UGCG, RGMA, TSPAN12, RAB11B, TEC, MRPL19, CFAP299, NAP1L1, HDAC10, CYP46A1, BCCIP, HSPE1-MOB4, RAD17, DBP, RIPOR2, ZNF32, SLC25A30, CENPN, FXYD3, SLC2A3, NKAIN4, IGLV10-54, PDF,
COX7C, SIX5, TMEM218, RGCC, ZNF793, TRMT61B, USP54, HMGN4, IAH1, SPESP1, TBP, DENR, DRC4, JOSD2, ESRP2, FMOD, CDIPT, CDX1, RTL8A, RNGTT, NMRK2, PPP1R1B, ACTR3B, INTS11, PROZ,
UBE2D4, SCAMP4, PITX2, VRK1, MDGA1, RASGRP2, ARRDC4, MT-ATP6, MTERF1, PICK1, IZUMO1, AXIN1, KRT23, ZNF608, HOXA1, CCNB2, SNRPF, RBM14, CPSF2, CNTFR, CCER1, ASMTL, ADCY2, ASB3, MAPK10,
PLEKHG4B, KDM4D, LRRC8E, ATG101, BATF2, TMEM275, CELA1, GDF5, PITPNA, SPOPL, NME6, AGRN, IER5, MSANTD3, CDC42EP4, SLC17A3, DUSP28, SSBP1, GPR61, TAF6L, ANKRA2, CAB39, OGFR, TCF19, NUP93,
SLC35F6, SSX2IP, RAB26, G3BP1, ZNF701, DLG4, GPRIN2, TRAF3IP2, CPHXL, ADAM30, CD164L2, LRP10, FZD5, PAG1, ATP6V0E2, CDK5R1, ZNF177, AGO1, STAU2, TYRO3, MIEF2, AASS, PITX3, NIPAL1, EDN3,
KLHL4, HSPB6, MAP2K1, PHF20, DPH3, PNPLA6, GBGT1, ZNF567, NCOA1, CDC123, CHAMP1, RIMKLA, PHF7, LPAR6, FAM81B, USB1, CGNL1, IL36A, ACSL1, UBE2S, DCTN2, COL8A1, DEGS1, ZNF45, SIPA1,
AKAP7, TFAP2C, NAA38, BAG4, ALKBH7, ATE1, CORO1C, LTBP3, LYPD6B, TMEM86A, TIGD4, RANBP2, CCDC39, ZNF791, CCNYL1, DSP, ACTR6, GIMAP8, SCPEP1, BARHL1, SPTAN1, RBM26, CPQ, JADE1, API5,
ICAM5, CCDC149, ATP2A3, CPT1A, UTP4, TENT4B, DKK3, TRIM40, TOP1, RNF183, DCTN1, CSTF3, TMEM254, GATM, TAS2R1, AFTPH, MTMR14, CRYAB, CHKB-CPT1B, HS6ST1, SMIM33, SLC9A3, WDR82, NR1H3, PECR,
OAT, IFT52, SFMBT2, KDM8, KCNC4, TNFRSF14, WRNIP1, AKAP1, SSTR2, PJVK, ZSWIM9, GNB1, ZNF283, INPPL1, SYT12, LBH, KPNA2, GABARAPL2, PDCD2, QTRT2, APLP1, NUP88, AQP6, FBXO42, CD2BP2,
LRRC46, FAT1, CRIP1, VPS45, ARSG, TRIM3, ALDH2, TPGS1, ALDH9A1, GFY, HIF1AN, PAPSS2, SRM, LRTOMT, NSG2, MYOZ3, COX6C, HADHB, KCNMA1, TPRN, TRIM23, VPS37B, TMEM140, TWNK, CDK2,
FBXL13, SERINC1, TRAPPC11, TBL1X, ELF3, HLA-DOA, RNF125, GCA, LMNB1, IL17RE, ST3GAL1, AATF, BLTP3A, TIE1, KCNA7, PLA2G4B, MT1A, EMC9, PLEKHG2, PIN4, FAM193A, GPD1, GALNT16, DDX10, AIRIM,
HINT3, RGR, CHTF18, GSAP, CAT, ENDOG, DENND2B, ANO8, NDFIP2, SART1, ZNF740, SH3KBP1, PKD1L2, SKI, AOC3, GFAP, ANKRD63, TMEM107, SPAG9, BACH2, KLF10, SLC35B2, DDHD2, CSMD1, STIL,
ERG28, PTPRU, CDH15, FAAP100, SENP7, ESAM, PARP11, TMEM179, CCT4, NQO1, HABP4, CLPTM1, CD9, MTSS1, E2F2, ARHGAP22, NMUR1, FHIT, GTPBP2, TCEANC, GRAMD1A, FAM81A, ZNF219, MAPK8, BLOC1S1,
INAFM2, APOD, AGTRAP, RUSC2, ZKSCAN4, IL4I1, DAAM2, PAX1, ANKRD12, DYRK1A, VEGFA, CCNE2, LRIG3, SNX7, TMEM67, SLC25A47, TRIM5, PCM1, SRARP, OPLAH, EXOC6, BLCAP, RANGAP1, SLC4A1AP, DNAJA3,
TMEM79, DDAH2, REXO1, AKAP6, ZFPL1, FN3KRP, C5orf15, LRRC58, C1GALT1C1, NPPB, KIAA0232, TRIM67, ADAMTS6, PPP4R3A, POLR2E, MVD, PTGIR, SHROOM3, SMG9, CDC27, BMI1, MAP3K21, ELAVL1, METTL23, WAC,
IVD, PPOX, SNPH, COX7B, KCTD2, STARD9, RPL6, TANC1, MYEOV, TLE3, C1orf174, FAM111A, DALRD3, SERPINF2, SAGE1, IFT25, SMIM13, CSF1R, PRPF4, MSMB, OFD1, ARHGAP17, TP63, RBPMS, ISG20,
PPP1R9A, MYO1C, PSORS1C1, DDRGK1, ISL2, MAPK1IP1L, IGFLR1, FKSG59, COQ9, XKRX, BRF2, NR4A3, GLIS3, VAV1, MOB3A, CAPS, ZNF599, NT5C2, UBN1, IKBKG, PCBD1, TIMM10, LRG1, LRRC61, CDC6,
TCF15, RLF, CABYR, RRP1, RASAL2, ZBTB1, SACK1F, LIMK1, TMEM25, FNDC5, TPP2, E2F3, KPNA4, RAB3IL1, PSAPL1, TLR5, FAM174A, FCAMR, BRK1, SH2B2, EFCAB11, MSX1, PLS1, EIF3F, DUSP15,
ANG, ARF6, KLHDC10, RIPOR3, MRPL41, PI4KB, RGS5, SLC44A2, LSM1, STX6, ZBED1, SEMA6A, EEIG1, GPAA1, SMPD1, CFAP119, CCDC175, SEMA6D, TEAD4, ERFE, CCDC150, TOE1, MCAT, WDR4, WRAP53,
PEG10, SLC38A6, SHQ1, RPL7, WSCD1, PPP1R9B, SHISA7, GTF3A, VAT1, ATXN2, CBX3, GDI1, MAPK3, CLDN5, GRID1, ZNF311, FCHO1, ITPR1, CEL, SLC25A23, TMUB1, DUSP9, EID1, HIGD2B, DEF8,
MCM7, ARAP1, KLC4, TMEM120A, CCAR2, C11orf71, IGHV2-5, GNAI1, SNRPG, HOXA10, ASAH2, DDI2, ANKRD45, C8orf58, HNF4G, CCN5, AMN, GFRA3, ASAP1, GGH, SMAD2, KCNK1, PTPN3, PTCD1, LAMB1,
LDLRAD4, DCXR, ARPP19, RFX1, NEK8, OGA, CYFIP1, STRIP1, SVOPL, DDX31, TUBGCP3, RPS6KA4, FAM161B, MAPK1, PGM1, LIG4, CLCN2, LYRM4, NAA60, XG, RPS2, UTS2, ATP5F1E, SFI1, SPRR2D,
WSB1, CHCT1, CDK19, SPTBN4, KDM2B, WRAP73, AGA, AEBP2, SERP1, AMPD2, AMT, GARIN2, ATP2B1, FAM162A, RNF220, PLK1, ANKRD10, TBC1D25, C5orf34, EFNA5, LRRC2, NECAP2, ZNF547, DFFA, SSC5D,
NMRAL1, DNAJC14, TNRC18, PPARA, CTNS, MXD4, RPS7, RPL21, FXN, KIF26A, THRB, ZNF587B, RNASEL, SLC41A3, SAMD5, CFD, LGALS3, MYO5A, ATP2A2, H2AC7, CLTCL1, TSNAXIP1, LARP7, RUMY1, SACK1A,
TPD52L1, MOAP1, ZNF423, CDH22, COX11, AGPAT5, CHPF2, HNRNPF, MAP7, MEX3D, MYT1, FRMPD2, TGFB1, NBPF26, MRPL32, MMP9, TTR, CDC45, MAT1A, SECISBP2L, DGAT1, RPS23, UTP15, RAD9B, FBXO5,
PAWR, CARNMT1, RAB33B, SLC9A8, CRISPLD2, CCN1, ATP6V0B, PRRT1, NACA2, HSPB1, TINF2, KAZALD1, TAF1C, TONSL, NOXRED1, ABCA8, URGCP, RBBP4, PIR, EXOSC8, GPR3, CCDC88B, C19orf25, BZW2, RASA1,
NPLOC4, SLC39A1, TRIM2, MAFB, IMMP2L, SLC9A6, SLC25A11, ELOC, SENP6, SDF2, CHIC1, CEP192, SPMIP8, KLK6, MAIP1, ASB6, TNFRSF10D, SYCP2, DEFB1, PPP2R1B, GCHFR, ALKBH3, TSPAN13, SPECC1L, FAM170A,
PRPF40A, AHCYL1, PGAP4, DR1, TYMP, ACADM, ZNF568, CRAT, NFIL3, TIPRL, ZNF792, CTC1, LCLAT1, ZBTB33, SARNP, RGL4, MIB2, CD14, OSBPL7, MED14, PLEKHN1, SLC9A5, METRNL, PPP2R5C, ERFL,
LRFN4, RRAD, SLC25A16, UPF3A, KANSL2, TMEM26, TMSB4X, IGSF23, MED12, YIF1B, AGER, RUSF1, ATP6AP2, TEX22, PBDC1, MYPOP, LEO1, LPAR2, ATP5MG, WARS2, FUZ, ORC6, SBF2, RPL27A, KRTAP12-1,
HPN, PAIP1, CORO1A, MRPL3, THYN1, TIGD7, CCDC102B, TRAJ30, CNGA1, SLC44A3, TRPC4, LGALS3BP, DSCR8, NR2C2AP, KCNIP2, RYK, DRC1, NUMBL, KSR2, COL12A1, H2BC14, GUCY1A2, ZNF778, ZFYVE26, CUL7,
POLN, TDRD5, MMP15, PPARGC1B, PLXDC2, ST3GAL4, FAM25C, NUDT9, NSMCE2, NPW, TNNT1, HIBCH, NISCH, CHD5, STK17A, LRMDA, ECD, CFAP157, AKAP12, SYNJ2, ZNF101, HPS6, KRTAP5-11, SRD5A3, CD177,
EDNRA, NCALD, ABHD2, KLHL27, CBLB, RPL38, ZNF592, RIC8A, TREML2, ERCC5, TMTC2, KAT2A, CTNND2, CREM, CLGN, MRPS14, SLC68A1, HMMR, GHDC, TSPYL4, PRMT2IP, IQCH, ATP2C1, INPP5E, FOLR3,
PFKFB2, HIBADH, RPL29, GPR39, UGT2B10, IGSF9, GOLGA5, KCNJ11, GRHPR, THSD4, GPER1, PALS2, SYS1-DBNDD2, CEACAM19, WDR72, EEF1AKMT3, IRX3, TJP3, BRWD1, FDFT1, TESMIN, IGFBP3, BAIAP3, TYW3, CCNT2,
VEPH1, FCAR, KCNK4, HS3ST1, ZSWIM7, PXT1, RNASEH2A, SP140L, SIVA1, SH3RF1, LPAR5, CNOT12, SLC50A1, KIFAP3, TRIOBP, MICALL2, ZGRF1, MMP25, MCM6, MIOS, BMP3, LRRC4C, SYCP2L, IDUA, NRP2,
PABIR2, HIC1, ANKRD54, PSORS1C2, SLCO4C1, METTL26, OR51B4, ENO3, CACNA1G, SLFN14, HNRNPUL2, SNX12, TTLL12, CTSC, AANAT, CHI3L2, GMEB2, RTN3, FGL1, LDLRAD3, RNF187, ANKRD27, PLCB4, ZNF302, PPFIBP1,
PRP4K, FAM20B, ADGRG7, ZNF510, PGAM1, AMPD3, TGFB3, KCTD14, SENP5, MAP2, RPAP1, GPN2, C3orf62, TMEM184B, HHAT, SSRP1, RAB5C, KDM2A, DISP1, CTBP1, TNS4, DAB1, PCOLCE, CYBRD1, GALT,
RGL2, TRAV41, STAG3, AHCTF1, STAT6, DPYSL4, FAM110C, TMEM204, CD70, THUMPD2, RPL22, PSD, ROBO1, KDM5B, COQ4, KRT72, LARP6, AK5, MGRN1, GPR87, COG1, GPNMB, ARCN1, YTHDC1, NEK1,
MAP1A, ZCCHC9, DIAPH2, DENND5B, ARHGEF19, ZNF543, ANAPC15, CCDC138, FBXW11, SLC15A4, ATP6V1G2, AMBP, CCT2, SDE2, UPF2, GPD2, DNAH2, THOC1, SKA3, GRB14, RPL35, ELMOD3, CHRNA4, NDRG4, LZTR1,
ARL5C, TRIM58, PPP1R7, SLC16A6, PNOC, PISD, TMEM232, KBTBD7, INPP5D, MISO1, PXDN, KIAA1958, MAN1B1, ZNF316, FAH, DTNA, FBXW8, ABCC11, IKBIP, CD63, POU2AF1, ABHD18, TINCR, CASR, RRAGB,
NRG4, CASQ2, CALD1, MPP4, NFKBIZ, BDKRB2, CDKL5, CDKL1, TRMT1, C17orf100, ABCF1, FAM149A, MDH1B, ACVR1C, CAPZA2, TPRG1L, TARS2, EIF5B, NIPBL, ID3, TRA2A, MLH3, PLEKHF2, NDUFAB1, PSMG3,
APC, SYS1, MFN2, TNNI3K, OXLD1, MAPK13, KCTD3, CDT1, MPND, USP4, ZNF627, LOXL4, TMEM259, KRTAP10-2, YIPF5, RAB17, HAGH, KCNJ8, OGFOD3, FAM25A, HAUS2, ESRRB, BCL10, SUPT16H, PDGFRA,
NAA11, RNF166, HAAO, LMBR1, SLC25A6, FBXL2, VGLL4, PDIA5, JAG2, HAUS4, NAPA, ZNF687, AP1S1, RFTN1, DNMBP, AFMID, EZR, DLL1, CDH5, LSM5, IGKV1OR2-108, FAM156A, PTDSS2, PCYOX1L, LARGE1,
COL6A2, ANXA4, ZNF728, DNPH1, PGAP1, KRT18, F9, PELI3, UMPS, NLRP7, RBMS3, MIA3, RNF138, SLC25A38, ITGB5, ARPIN, DDX21, BNIP1, P2RX5, SYNC, H2AC25, CPNE6, SNAI3, TTBK1, BROX,
APIP, MASP2, PPIB, H6PD, ACSF2, TICAM1, NOTUM, DPP6, KLK4, TMCO6, GTF2H5, IZUMO4, WASF1, TMEM217, NAA50, B4GALT1, HUWE1, SNORC, FGD2, ABHD13, DAXX, NIBAN3, POLD2, ABRAXAS2, HYDIN,
INO80B, EIF4ENIF1, BLOC1S6, CIBAR2, CS, FCGRT, PROS1, IRS2, ERMP1, COL1A1, SCGB2A2, TMEM210, TMEM238, SHOX2, KLHL9, LYRM9, ZDHHC18, ZNF622, CNN2, CD7, DNAAF6, NUDT13, MPV17L2, OAZ1, KRTAP2-1,
PHF3, CHCHD6, ZSCAN21, SPATA4, REXO4, RPS27, LRCH4, MED25, KNTC1, LINS1, LRRFIP2, MIR1915HG, AKAP10, TMEM33, NUDT4B, SBNO1, RELT, CIAO2B, KIAA1755, CCDC8, MARK2, BST2, LRRC27, ZDHHC11, ZDHHC1,
GIGYF2, STX2, ASGR1, SLC2A13, PLEKHB2, REX1BD, SH2D3A, GALNT6, OSBP2, ATG2A, SNX33, ABCG5, SLC17A7, FERMT1, JAGN1, ANKS3, JHY, ZNF396, ADGRB1, DNAJC27, CIPC, NUSAP1, MRPL47, DTNB, LRRC24,
CACNB1, CAVIN2, CHD6, DOCK6, EXTL2, GFRA2, ZSWIM6, LCN8, POLDIP3, GAL3ST2, GDPD1, ITGB3BP, GYS2, TMIE, TBC1D15, CHPF, FST, PORCN, TMPRSS11F, IL18R1, ESR2, CLIC1, SLC16A12, TNNI2, NOP10,
PRICKLE2, EXO1, EME2, ACKR5, MAPK8IP2, IMP3, SLC66A3, MRPL44, MTAP, ATXN7, MYL6, MOSPD3, ACER3, GAS2, C15orf40, DPP9, PFAS, KLF6, CCNO, CHMP1A, CYB5R3, EPO, PTCD3, EML3, TTC3,
BIRC5, SFTA2, SH3BGRL3, LFNG, FMR1, PRMT5, BTBD10, PDCD4, CANX, MRPL36, KLHL6, TUSC1, SEC22B, PWWP2B, EPN2, BIRC3, SP8, MXRA7, CATSPERQ, HMGB1, C2CD2L, UGT2B4, DLD, CEACAM1, FANCB,
LATS1, ADNP, ZNF787, CDPF1, ZNF562, SLC9A7, ZNF852, HDAC1, RELCH, LSM11, RBL2, RIBC1, DDX50, TECPR2, ASF1A, KCTD7, ATL2, ZNF365, KIF18A, CCL21, GDF1, ADAMTSL5, ALG10B, PHF19, RWDD2B,
OGG1, GAL, NXPH3, LRRK1, KLHDC7A, CDR2, CD101, ZNF500, TLCD4-RWDD3, CPAMD8, AGFG2, GLCCI1, WWC1, IREB2, MPIG6B, SNX27, PBXIP1, CASTOR3P, CDH7, TLE1, LHX3, PFN1, DUSP12, ARNT2, TMEM170A,
SLC27A6, DPCD, NFX1, B4GALT7, SLC35C1, C1orf216, EFHB, ZNF649, LPCAT3, INSRR, SEL1L3, LY6G6F, GSTZ1, ISG20L2, TMPRSS9, PAXX, EEF1AKMT2, TAF7, CLCN1, CPOX, PFN3, S100A14, FGA, YIF1A, WDSUB1,
GLB1L, NHERF1, PDE4DIP, CREB3L4, GSDMB, BRAF, MKI67, SHCBP1L, CPNE2, ETFA, TSTD1, RGS6, KYAT1, ALPK1, IL1R2, CNKSR1, ATXN7L3B, ZNF610, ZNF532, GLRA1, RNPS1, TMEM138, SARS2, ALG12, HES4,
OCIAD2, METTL13, MPG, TTPAL, TMED9, NOX3, CLDN14, ZFAND2B, PM20D1, PPIL1, PKP3, B4GALNT3, CALR, STIM1, MINDY4, SLC35B4, MBLAC2, MAB21L4, SRCIN1, PRCD, OXR1, AP4S1, MTX1, SMURF1, CEACAM4,
IFT20, ZSCAN30, ZNF593, TJAP1, NELFB, COPS5, TMEM151A, SLC39A14, RTEL1, ZNF441, HSP90AA1, CETN1, FCER2, TEX9, PFDN4, SAMD15, SPAM1, WNT3, FGF1, MRPS10, MMP11, ZNF292, HEPACAM, INHBE, AFG3L2,
FMNL1, FSTL4, NANOS1, DNAAF9, PAQR4, CACNB2, TIFA, UQCRC1, RAP1GDS1, TOB2, BLVRA, EPHA1, TMEM273, TSPYL5, TGFBI, ZNF706, HMSD, CHKA, PKNOX1, CAMK2G, HTT, NLRP6, GRHL2, C1QTNF6, MPDU1,
SAP25, VIRMA, LPP, CABCOCO1, CREB5, LSM12, UCP2, USP6NL, SPC24, RNF38, ASPHD1, TNPO3, PDRG1, PFDN2, KRTAP12-2, SUSD6, CCNA1, SNX24, RPL37, NFE2L3, KIDINS220, MAFG, MAP3K12, PEA15, KCND2,
CMTR2, TMPRSS13, ZNF580, ZFAND1, KIF13A, SOCS3, TBKBP1, PACC1, CCDC188, UBR2, LCN12, MC1R, FGF21, MTHFD1L, CDC50A, RERG, RRM2, ADAMTS7, CCDC121, NKD1, ESPN, CCDC7, TRMT2A, RNF223, CLN8,
HMGB2, S100A2, BHLHA15, RNF122, DNAH11, SAP130, PRKAG1, MOGAT3, KLHL20, CCDC120, RNF114, DNAJC17, UBA1, MANBA, NCKAP5L, MRPS18B, BRD2, COMTD1, CTNNA1, ZNF485, PHLDA1, CBX5, DPP8, MTA2, STAT4,
PRDX1, MRPS28, FCMR, TOR1AIP1, BIRC2, CLDN9, TWF1, OPA1, GNAT2, NELFCD, ZNF461, CYP39A1, HMGXB3, SLC16A14, APTX, GLIS2, XRCC2, SMG5, FOSL1, AMOTL1, IRF7, TMEM221, MON1B, MAGEF1, PDCD1LG2,
MYEF2, PLEKHB1, FLT3LG, MDH1, TMEM63B, MKRN1, GLOD4, TKT, PPP1R18, F2RL1, ABCC2, RPS6KB1, MICAL1, USP39, HOMER1, ZNF419, CCL15, FAM229B, FLT4, UBAP2, ARL8B, PPP2CB, NUP54, ALDH4A1, PWWP3A,
GPR6, SAMD4A, PLEKHF1, RPUSD3, DOC2B, CES3, FAM167A, TAS1R1, PPP4R1, MADCAM1, PIBF1, SBK3, ZNF439, NDUFB6, AMIGO2, TIPE1, SRA1, HARBI1, CT62, RAB24, COL1A2, G0S2, NCCRP1, PIK3R2, CDCA7L,
MOV10L1, ZNF823, NAV3, FARS2, PWP1, ASCC1, TICRR, ZBTB7C, C16orf95, UROD, RIMS1, GAMT, EMILIN1, NR2F2, PSMD2, PSIP1, SLC38A7, PSMD1, STXBP3, LETM1, AACS, PLG, IARS1, BANP, CDCA3,
DDX49, OXSR1, CYC1, ARID5B, CD47, UBE2M, VTCN1, PDIA6, AKR1E2, NUMB, ELOVL7, RBP1, GOLM2, ZNF654, MAGI2, EPHB3, PGCKA1, MPDZ, NIPA1, FAR1, UBE2A, PHACTR4, CTXN1, MESP1, CITED4,
EXOSC3, BTNL9, GCKR, SVOP, DLC1, DNAJC5, COMP, EDC4, GIPR, SKIC3, RPL24, PELI1, FBXW5, GASK1B, BBOX1, OAS3, SLC19A3, MLH1, EFTUD2, DST, EARS2, SURF2, TRIM32, PIH1D1, EDN1,
CNP, PPAT, MEF2C, THAP1, IGLV1-47, PON1, AKAP9, C10orf105, ARL6IP5, WASHC2A, CCL15-CCL14, ARMC2, EEF1E1, PNMT, ST6GALNAC6, MAP3K15, MAP3K7, PABPN1, UMAD1, CIMIP2C, WFDC1, TBC1D22B, S100A4, STIP1, MTRF1,
ING5, RCN1, GALP, CYP4F3, KRTAP10-10, SERPINE2, UBR1, IL15RA, TM7SF2, MAGEA11, ZNF354B, ENPP5, MED10, GCLC, C19orf53, BICD2, CYP27B1, HSPB9, MYOM1, XYLT1, ANKRD52, TBL2, CRTAP, WASHC5, ABCA2,
IKZF3, ODC1, BRME1, SLC2A4RG, PLD1, PI4K2B, ATOX1, ENTPD6, COBL, AFAP1L2, ZNF83, MAP3K14, MOB1A, FBXO7, TMEM220, CLIP4, CCDC85B, ATP1A2, UBE2V1, GAST, CDIN1, HNRNPH1, GPSM2, UBE2E2, LGALSL,
SELPLG, MRPL42, USP45, F12, WDR3, HTR3D, CASP10, RSPO1, WIPI2, LRP2BP, ATF6B, BLOC1S3, TPPP, PPP5D1P, DUSP6, RPL13A, TOP1MT, IER5L, AP1AR, CNTN4, COL22A1, SYNPO2L, TMEM181, DKK2, FA2H,
FAN1, TFDP2, BEX4, TSLIG3A, GNPDA1, TRIM38, ZC3H3, EIF4A1, OSTF1, C5AR1, RNF130, TAFA5, SCGB1D2, ARSD, MYBPC1, IL17B, TARBP1, STEEP1, ATXN2L, RBM12B, TBC1D14, B3GAT1, NAA15, TM9SF2, PCSK9,
ZMYND11, MED16, HOMER2, CYP4F12, PPP4R2, GPX5, HEBP2, SPTLC1, MICOS10-NBL1, KCNC1, PSMB8, TUBGCP6, PPFIA3, RNF44, CBFA2T2, SARDH, MUC20, ATP11C, IFNL4, BTN1A1, SNAP91, UGGT2, PTS, IER2, RRS1,
A1BG, NUDT5, DYNC2H1, GSTM2, ZP1, NARS2, PIK3C2A, MLLT3, ZFAND3, NAA20, DNAJC19, KAZN, C4orf54, CFAP99, TM7SF3, PURA, SLX4, RARB, MUC5B, EGF, DHX58, CDK20, QPCTL, CASP9, HYOU1,
BRAP, MCM2, CABP1, GNB3, SNAI2, UQCC4, COX5B, FOSB, CYP2D6, ATG13, CTSO, CHST15, KBTBD6, PFN4, SCAF8, UGT2B11, FASTKD3, PSPC1, KRT78, SPCS1, POMK, SMIM19, FPR1, PPP1R16B, MAT2A,
DLEC1, TPBGL, KRTAP1-5, GSPT1, SLC7A5, FAAP20, PLA2G4D, IFIT1B, SHLD1, SMIM26, ETNK1, ROR2, MORN5, ANGPTL6, FABP4, ADARB1, ALKBH6, INTS6, CYP4F8, SLC13A4, TAF1A, ZNF626, DNAJC24, RUFY1, FBP1,
APOA5, DMAC2L, FGFR1OP2, ZC3H15, SLC25A13, CCDC107, FAM178B, MRPL38, SNRPA1, SRGAP1, CCDC159, IFT46, LDAH, REEP1, CCDC12, TFIP11, ITGAL, DBT, CFAP96, NAT8, HAUS6, CCDC69, PIH1D2, SOD1, CD24,
ATP5F1D, YARS1, SPP1, TOX4, AKAP3, ISM2, ZBTB11, METRN, VWA2, GDPD3, C21orf58, MAST1, NET1, ZBTB9, VSTM4, C19orf67, MAPKAP1, SERBP1, ADAM8, HEXIM2, PCK1, ADH7, TMEM169, XPO5, TGFA,
CCDC33, ZNF625, CCDC186, ANKRD46, TMEM53, UBA2, PPP2R5E, CKAP4, RNF151, ECI2, ZNF10, ACSS2, HDHD2, PPM1F, TFE3, RPS5, RABGGTB, MAN1A1, TOMM6, MAP4K4, RPS6KA2, GALNT14, SLC39A11, FKBP8, AQP8,
FNTA, GTF3C4, ARL2BP, MROH1, ZNF100, TUBG1, TMEM186, CRACR2A, EFNA1, SPG21, SLC7A7, CDC42EP3, PALMD, PAX8, ERAP2, SYNGAP1, EML1, OSGEPL1, CFAP97D1, ASCL2, MIXL1, H2AX, LAD1, ZNF43, ZNF665,
SHPK, NT5DC2, CXCL12, NEDD4, MRM1, BATF3, PNPO, PPP1R14D, LMTK1, TRAF3, PLAT, RARS2, SOS1, KLK12, SIRT5, HPS3, CTTN, HENMT1, SLC4A8, PLA2G12A, C20orf204, POMP, SDK1, ULBP1, XIAP,
CPNE9, ANK2, SPATA32, ZDHHC13, PTPN1, CPM, ZNF19, IL20RA, HDGFL2, CASP6, FOXP4, MCM9, DPP7, SMAGP, TLX2, XRCC4, SLC25A19, NLRP14, CR1L, SRSF6, ECEL1, HCFC1, ANKRD33B, STK25, EIF3H,
GYPC, GSTP1, TMEM38A, ENPP2, APH1A, MAF1, APOO, FTO, RAB13, SACK1E, RASGEF1B, ATF4, BHMT2, CARD19, S1PR2, PASK, TMEM132E, GIGYF1, CTHRC1, GNG8, MBD2, SUPT6H, PLA2G2A, TACO1, ATP2B4,
METAP2, NKX3-1, INTS1, SF3A3, OTOR, MOGAT2, ENSA, BTAF1, IFT88, RPS16, TIGD3, ATP5MK, TPM4, MITF, PPP6R1, TMOD3, CBX4, ZNF880, PPP2R1A, WDR90, PVALB, TMCO5A, LAMP2, CHD8, PCDHAC1,
FGF7, SCO1, RIPK2, UBALD1, P2RX1, KIF26B, CSTPP1, CCDC43, CLOCK, ITGA8, H2BC9, ISCU, FSCN2, WDR24, IGLV2-33, CCDC73, CCNP, DHX40, WDR45B, VPS13C, LOXL2, ARRDC1, TOMM40L, CFAP45, AKTIP,
RNF214, TIMP1, EPB41L5, RNASEH2B, ZNF585B, MOSPD2, IPO8, KL, JOSD1, SMIM8, C6orf141, OSGEP, OGFOD1, RFX2, SFT2D3, ADCY3, MIDN, ZNF497, GOLT1A, PPM1B, DBR1, EMILIN3, TYRP1, ALAD, CMYA5,
SNTA1, TMEM14B, MDM2, SH3BP5, STRN4, OXSM, PM20D2, ACIN1, NUP214, KLHL41, PAN3, PPP1R12A, PMS2, PSMD8, TSTD3P, PERCC1, TSHR, DEXI, CSAD, LPIN2, AHSG, RBM48, UNC13B, NCOA2, VOPP1,
MRPS15, RBPMS2, TRAM2, BCL7A, SDC4, DNAJC22, SF1, SMIM7, EIF2B2, NEK4, FGFR4, FKBP1B, RPF1, BAG5, BBS4, ZNF799, NOL10, GALNT4, PSMC4, APOLD1, ZNF232, ELK1, ZBTB20, RMC1, AREL1,
TRAV38-2DV8, SPINT1, RPS18, GOLM1, CYP17A1, LY6H, ANKRD49, GPR85, ZNF670, SYNCRIP, OTUD4, ITPKA, SLC46A2, EEF2KMT, USP5, KRTAP10-6, OSBPL2, TTK, ACKR3, MEAF6, CFAP68, C19orf48P, ALDH5A1, SUDS3, SNU13,
ALDH7A1, SLC35E1, SLC22A5, NEUROD4, KCNV1, FASTK, CCL2, MACIR, PACS1, RPL31, CACNA2D2, RANBP3, AAAS, MROH7, RWDD3, ECI1, COG4, SDHAF2, RCBTB1, KRABD4, GPT2, CHMP4C, SPIRE1, PLA2G12B, YWHAG,
IGHE, DEK, CTR9, FAM199X, IRF5, H2BC21, AVPI1, SELE, TNFSF18, MIGA1, ARHGEF16, SMYD2, IMPDH2, DIS3L, COQ10B, AKIRIN1, PKP1, CRYBA1, SOWAHD, HJV, SPARCL1, PAX9, NDUFB3, PLEKHA5, VPS35,
TSPOAP1, DDX52, TRMT10B, SAMD13, CLCC1, IL15, KIF1C, PRTN3, ADD1, ANKS1A, WDFY2, LAMTOR3, CYP27A1, NPHP3, CDKL3, PNISR, HPGD, PLD3, MASTL, TOR3A, SCML2, MID1, ZNF576, ADSS1, NRF1,
SRSF1, EIF3K, BRSK1, ARHGAP4, TCP11L2, CDC20, FGF22, TRUB1, SLC30A3, SSMEM1, PLPP4, CARD6, TTLL1, KPTN, FECH, TXNDC9, TALDO1, TRIM46, RASD2, PRRC1, TTLL10, C6orf89, ZSWIM4, WHR1, CHST6,
MED29, GALNT9, MTCL2, YY1AP1, PHLDB1, SECISBP2, TCEANC2, THEM6, ATP23, DNAJC18, ODAD2, RPL5, CCDC18, SLC33A2, PRLR, POLE, SH3GL1, NBPF19, PTK2, EIF4G2, GORASP2, SGCB, NDST2, NRXN2, H2AP,
CERS3, MTCH1, RTCB, PRMT9, RASD1, PAAT, MPHOSPH9, RADIL, AMD1, NFKB1, ZBED11, DLGAP4, ZBED6, SIGLECL1, RNF103, GABRQ, BMP10, RMND5A, B3GALNT2, NBPF3, SLC27A3, CAMK2A, MRPL1, KALRN, AKNAD1,
DLEU7, MCM3, PGBD2, TM2D2, IPO5, NIPA2, DUSP11, VCPIP1, RDM1, ARL4A, HOXA9, ZNF596, KIF12, ZCCHC4, HCK, PLPPR2, HES1, COPB1, PDLIM2, SPTLC2, ACACA, CCDC71, ARHGEF10, POU2F3, MAGOH,
OCIAD1, MYCL, MRPL53, KCTD1, NINJ1, CNST, ZNF675, SLC26A4, TMCO1, EXOC5, DISC1, GLA, ABCA5, TNFRSF19, CPEB2, IKZF5, BRI3BP, CCL13, LRRC37A3, EXOC4, WDR73, STX5, GSDME, PRMT6, EVA1C,
ZC3H11A, KIZ, INHA, CLASP2, SCAND3, PDLIM1, SPPL3, GSDMD, NR1I3, FOXN3, P2RX4, ZNF75D, NDUFS6, RHOQ, LEF1, TUBD1, PGLS, SLC3A2, RAG1, SHPRH, ECT2, PPP1R21, HDAC11, INPP5F, LACTB,
REL, ZMYND8, TMEM62, MEF2A, NKRF, MCUR1, ATM, CFAP97, DBF4, RABAC1, SPAG8, HSPA8, KLK11, MLYCD, MLST8, ZNF506, IGSF22, NAV1, TBC1D2B, MRC2, TKTL2, SLC22A15, SWT1, TMEM105, MOB4,
YTHDC2, SLC35F5, MEX3B, CTSF, LLPH, JMJD1C, CEP57, TTC38, PTK6, WDR18, SAG, AGPAT1, UGT1A4, DEFB123, TEAD3, B3GALNT1, TRAK2, TMEM253, AUP1, ALDH3A1, ZNF582, CBLL1, ABCD1, UBE2Q1, ZNF300,
CAPN14, WASF2, BUB3, SF3B6, MCTP2, EMD, TRIM65, TGM1, SEPTIN11, TMEM131, EIF2B4, ZNF354C, CLIP1, RFK, ASZ1, PPBP, PSMB9, CLHC1, NOD1, PDPK1, RBM25, MRPS21, NPC1L1, MAB21L3, TOM1L2,
GNL2, GRIP2, ZNF346, TMBIM6, CCT6A, MRPL52, SH2B3, SPEM1, CARD8, TMEM108, SIN3A, ART4, FKBP9, CDC42EP2, CLYBL, COL26A1, CCDC57, PEAK3, KCNK3, SLC47A2, THBS4, DCPH1, PHACTR2, HNRNPK, H2BC4,
SLC46A1, SLC7A2, CCDC74B, C2CD5, ZNF623, CDC20B, TMCC3, NDUFB2, PKIG, H2AZ1, ATP2C2, SIGLEC9, MAN2B1, SULT2B1, VIPR1, NUDT17, C11orf68, CBS, YES1, RGS9BP, VSIR, RPS10, COQ3, ASTE1, SPOCK2,
XRRA1, B4GALT4, MX2, ANXA7, SEPTIN9, CCNF, PTPRE, RHOBTB1, TNKS, ZDHHC2, UBE4B, CHST14, ZFHX2, WTIP, TCAP, SLC30A7, ODAD1, H2AC14, S100A3, PRICKLE4, DTYMK, DCLRE1A, OSBPL8, VPS18, PHB1,
FAP, TDRD15, SKIC2, MACROH2A1, C16orf46, CCDC92, MXD1, ZNF646, ANKIB1, CYCS, S1PR1, SEC61G, ABI3, PRIM1, SAMD11, RMP64, IGDCC4, KRT14, SKP1, C11orf21, AUTS2, FAM117A, LRRC31, GPX1, TUT4,
RBM43, PLEKHG5, GINM1, GUCA2A, SEPHS2, RNASE4, ZXDC, SLC36A4, USP9X, COL13A1, RUFY3, PSMD12, HM13, PINK1, IRF2BP2, PAEP, TRAPPC9, CIRSR, GATAD2B, ELF1, LRATD2, VTN, ABCA7, NKTR, TMEM171,
FIGN, DLX6, ABCG2, THEM4, PRR15, TSPAN2, PCGF1, SYNGR4, DPF3, CYP1A1, CWC25, ATAD1, SEPTIN8, SLC34A1, POLR2M, SMURF2, RHD, CLASRP, SMNDC1, ANXA3, MRS2, TOGARAM2, EVI5, HEXA, KIF15,
PML, ANXA1, ETS2, ERMARD, LMO2, XBP1, LZTS3, ALDH3A2, GPM6B, FUT4, CDKAL1, EEF1AKMT4-ECE2, TOR1A, MAD1L1, BBS9, CLIC2, MACC1, SYNM, CABP5, PPIE, MTARC2, SLC2A6, CEP41, MAP3K2, GSTA4,
DPH5, CXCL1, PLEKHA4, HAUS3, P2RY11, VIPAS39, POLG, SMIM20, MAEA, RNF185, CACNA2D4, TAF9, DEPDC7, PCP4, MPHOSPH8, FAM167B, DDX19B, ELK3, PDHB, TDRP, MROH6, RAC3, RIC1, NADK2, FAABTP,
CYP7A1, RFESD, MKLN1, SLC12A8, UBXN7, GPR37, CWF19L1, MSX2, VAV2, NT5C3A, FAAH, SMIM15, CHERP, ERVK3-1, SPA17, SATB2, SUPV3L1, CDC42SE1, FAM193B, HRG, ATP5MC1, ATAD3B, HLTF, NXPH4, ARHGEF10L,
ITIH3, ZNF689, RAB39A, NDUFAF3, BSDC1, TAS2R14, SRC, APOL6, LY6G5C, NCBP3, HMGN1, MAVS, PHLDB3, LDHD, CPE, ST8SIA6, TRIM27, C5orf52, FBL, INTS10, EEF1AKMT4, BBC3, GALNT15, EEA1, HMGCS1,
AHRR, EHD4, TMEM234, DPF1, CRYBG2, INCA1, RAD52, TRMT13, BDH2, SIRT1, DET1, FYTTD1, RNF14, ATG4A, SLC25A29, ZNF544, CA10, CCDC116, EIF2D, HNRNPDL, PIK3CD, CCDC148, DLL3, TRIR, KRT19,
RIDA, NIPSNAP2, CLDN12, RLN2, RAB12, COA5, INPP1, STAT3, GNB5, CES1, RPP30, ZNF438, ZBTB2, GOLT1B, RALB, KIAA0753, EDRF1, RAB19, ALS2CL, C9orf85, SF3A2, CGREF1, ANKRD22, ZC3H12D, EIF2AK4,
S100A12, HYLS1, FIBCD1, MALT1, GGA1, CLSPN, PIMREG, SORBS1, FCSK, NIT2, CYP2F1, CCDC9, RNASEH2C, RPL35A, PGM2L1, PLCG2, TP53, PATL2, SHROOM2, SLC16A10, BTBD6, SETMAR, CCDC85A, BPNT1, SLC2A4,
SMPD2, DELE1, ARMCX3, SS18, CCDC197, GRXCR2, ABCG1, PLAAT4, TMEM255A, MAP3K4, OGDH, ZNF629, MRPL43, NUDT8, RPS17, KCNT1, SPEG, STRADB, ZNG1E, HPF1, CHRD, ABHD1, ITPR2, ELANE, ZNF677,
NUDT15, PLIN2, ERVFRD-1, ZNF112, EFHC1, LRRC69, PCNX3, SERPINC1, THAP11, ANGPTL4, SDHAF3, RFC2, CHAC1, GPR161, ABHD3, EGR2, CCDC93, UNC13D, UTP14A, EXO5, NPNT, MRPL18, SREK1IP1, LYPD6, C13orf46,
TMBIM4, ZBTB34, CYBA, ZNF662, ATP1B1, KAT6A, COQ2, NOL7, ENKUR, HEMK2, BBS10, C1orf105, CDK15, CLDN22, ADORA2A, TSC1, HSPBAP1, TSLIG1, NAP1L4, SHMT2, HPX, PSMB6, ZCWPW2, BCLAF1, NUFIP2,
VWA1, MRO, ARMH1, ORMDL3, DDX56, NAPEPLD, TCAF2C, HLX, PHC3, PYCARD, MEGF11, NDUFA3, TDRKH, USP9Y, BNIP3L, BMPR1B, SYNJ1, RNF144B, COPZ1, MAF, CTSW, DIXDC1, ANKRD6, CCDC40, PUM1,
MDFIC, DUT, MAN2A2, FASTKD4, SSBP2, RPS6KA1, TTLL9, CCT8, SESN1, CKMT2, SEH1L, RBAK, DAPK1, PTER, ENTPD5, HAL, PIP4K2C, FERMT3, NBEA, CTRB1, VEZT, RIPK4, EIF4E, ZNF620, SH3GL3,
MOV10, AIP, ZNF564, EXOSC2, CDC73, TCF7L1, NOPCHAP1, WHAMM, PER1, HERC3, CLMP, ZSCAN12, TM9SF1, LRRC20, CIMIP4, SNAP47, NOTO, SLC25A40, SERPINB9, ZC2HC1C, IRX2-DT, ZNF121, ZNF618, MPPE1, ETFDH,
KIF22, ZCCHC24, PSG9, ATP5MC3, DNMT3A, JRKL, TRIM54, SERTAD1, HABP2, MT1B, CLDN2, FLVCR1, FAM185A, ARV1, SMC6, PITHD1, EDEM2, MYH10, HTATSF1, SRRM2, ONECUT2, MICAL3, THOC6, CCDC122, PNRC1,
GIT2, RPS3, ZC3H10, CPNE3, RANBP9, ZBTB12, TRIM62, PCTP, NDUFAF8, CALHM6, FAM78A, RGMB, PPP4R3B, AHSP, PRF1, STC2, S100A7, USP40, CHRNA7, MTG2, BUB1B, F11, ANKRD9, GNAO1, KIF14,
STN1, ZNF34, PIGV, GDF11, CTSL, MAN2B2, BICDL1, APLNR, ATP5MF, COPS4, GTPBP4, C8orf44, TMEM132A, ECHDC3, SLC35G2, MTFR1L, GGNBP2, ITGA1, PIN1, STK36, PDIA4, GGCX, FITM1, ARHGAP40, IGDCC3,
L3MBTL1, PARP8, PLD2, ATL3, TMEM50B, LIPE, ABHD12, SAMD9, ZBTB14, ARSK, SUMO2, SLCO3A1, PER2, MDFI, NMT2, TENM4, ZNF625-ZNF20, SMIM1, TRMT9B, PLAC8, NETO2, UBR5, TST, SERTAD3, COL16A1,
SOX11, FOXJ2, PROM2, FUT1, UBE2D2, ATXN1, LIFR, PPP2CA, HERPUD1, PSME3IP1, EPB41L4B, CDH23, TRAF6, ZNF488, CELSR3, SZT2, SLIRP, COLEC10, NRP1, CREB3L1, GMCL1, CAPN15, AP4M1, AVL9, WDR89,
AP3B2, A1CF, NDUFA9, ZNF431, RBBP7, FKBP14, ZDHHC14, DDX47, CENPX, C11orf96, PLPPR1, CD2AP, COCH, SLC45A4, HOXA11, OLFML1, PNPLA1, SMARCA4, ZNF451, MON1A, PALM, RNF128, IVL, UBALD2, HGSNAT
